Organism: Xenopus tropicalis
Source: Gene Ontology annotations
Aspect: molecular function
Evidence codes: IBA biological aspect of ancestor; IEA electronic annotation

Genes annotated directly (2):
- satl1 (spermidine/spermine N1-acetyl transferase like 1): enables, IBA
- sat1 (spermidine/spermine N1-acetyltransferase 1): enables, IEA; IBA

GO term: diamine N-acetyltransferase activity
Catalysis of the reaction: an alkane-alpha,omega-diamine + acetyl-CoA = an N-acetylalkane-alpha,omega-diamine + CoA + H+.
Identifier: GO:0004145
Synonyms: diamine acetyltransferase activity
Parent terms: is a N-acetyltransferase activity
